Organism: Homo sapiens
Source: miEAA, GO Annotations indirect mature

microRNAs (232):
hsa-let-7a-5p, hsa-let-7b-5p, hsa-let-7f-5p, hsa-miR-100-5p, hsa-miR-103a-3p, hsa-miR-106a-5p, hsa-miR-106b-5p, hsa-miR-107, hsa-miR-1200, hsa-miR-1224-3p, hsa-miR-124-3p, hsa-miR-1246, hsa-miR-1250-3p, hsa-miR-1252-5p, hsa-miR-1255a, hsa-miR-1255b-2-3p, hsa-miR-1255b-5p, hsa-miR-1265, hsa-miR-128-3p, hsa-miR-1283, hsa-miR-1285-3p, hsa-miR-1286, hsa-miR-129-5p, hsa-miR-1290, hsa-miR-1304-3p,
hsa-miR-1321, hsa-miR-134-5p, hsa-miR-135a-3p, hsa-miR-140-5p, hsa-miR-143-3p, hsa-miR-143-5p, hsa-miR-145-5p, hsa-miR-148b-3p, hsa-miR-155-5p, hsa-miR-15a-5p, hsa-miR-15b-5p, hsa-miR-16-5p, hsa-miR-17-5p, hsa-miR-181a-5p, hsa-miR-181b-5p, hsa-miR-181c-5p, hsa-miR-181d-5p, hsa-miR-185-5p, hsa-miR-1910-3p, hsa-miR-192-5p, hsa-miR-193b-3p, hsa-miR-194-3p, hsa-miR-195-5p, hsa-miR-196a-3p, hsa-miR-1976,
hsa-miR-20a-5p, hsa-miR-20b-3p, hsa-miR-20b-5p, hsa-miR-2110, hsa-miR-212-5p, hsa-miR-215-5p, hsa-miR-216a-3p, hsa-miR-216a-5p, hsa-miR-2467-3p, hsa-miR-27a-3p, hsa-miR-3065-5p, hsa-miR-30a-3p, hsa-miR-30d-3p, hsa-miR-30e-3p, hsa-miR-3118, hsa-miR-3120-5p, hsa-miR-3133, hsa-miR-3134, hsa-miR-3136-5p, hsa-miR-3162-5p, hsa-miR-3164, hsa-miR-3167, hsa-miR-3185, hsa-miR-3187-5p, hsa-miR-3199,
hsa-miR-323b-5p, hsa-miR-345-5p, hsa-miR-34a-5p, hsa-miR-34b-3p, hsa-miR-3605-5p, hsa-miR-3609, hsa-miR-3611, hsa-miR-3612, hsa-miR-3614-5p, hsa-miR-365a-5p, hsa-miR-365b-5p, hsa-miR-3664-5p, hsa-miR-3665, hsa-miR-3672, hsa-miR-3680-3p, hsa-miR-3681-3p, hsa-miR-376c-3p, hsa-miR-377-3p, hsa-miR-3928-3p, hsa-miR-3944-5p, hsa-miR-410-5p, hsa-miR-424-5p, hsa-miR-4269, hsa-miR-4270, hsa-miR-4271,
hsa-miR-4275, hsa-miR-4276, hsa-miR-4279, hsa-miR-4306, hsa-miR-4324, hsa-miR-4325, hsa-miR-4433a-3p, hsa-miR-4434, hsa-miR-4438, hsa-miR-4439, hsa-miR-4441, hsa-miR-4464, hsa-miR-4468, hsa-miR-450b-5p, hsa-miR-4511, hsa-miR-4513, hsa-miR-4516, hsa-miR-4519, hsa-miR-4522, hsa-miR-4531, hsa-miR-4534, hsa-miR-4644, hsa-miR-4662a-3p, hsa-miR-4666a-5p, hsa-miR-4690-5p,
hsa-miR-4694-3p, hsa-miR-4695-5p, hsa-miR-4703-3p, hsa-miR-4708-3p, hsa-miR-4708-5p, hsa-miR-4722-3p, hsa-miR-4722-5p, hsa-miR-4725-3p, hsa-miR-4739, hsa-miR-4748, hsa-miR-4756-5p, hsa-miR-4757-5p, hsa-miR-4764-5p, hsa-miR-4770, hsa-miR-4772-3p, hsa-miR-4793-3p, hsa-miR-4796-3p, hsa-miR-494-5p, hsa-miR-497-5p, hsa-miR-5000-5p, hsa-miR-507, hsa-miR-5087, hsa-miR-5189-5p, hsa-miR-518a-5p, hsa-miR-5190,
hsa-miR-5192, hsa-miR-519d-3p, hsa-miR-520g-3p, hsa-miR-520h, hsa-miR-526b-3p, hsa-miR-527, hsa-miR-544b, hsa-miR-548ah-5p, hsa-miR-548aw, hsa-miR-557, hsa-miR-5571-5p, hsa-miR-5585-3p, hsa-miR-561-5p, hsa-miR-5703, hsa-miR-582-3p, hsa-miR-6077, hsa-miR-6088, hsa-miR-612, hsa-miR-615-5p, hsa-miR-650, hsa-miR-6500-3p, hsa-miR-6510-3p, hsa-miR-6511a-5p, hsa-miR-657, hsa-miR-660-3p,
hsa-miR-661, hsa-miR-6715b-5p, hsa-miR-6716-5p, hsa-miR-6727-3p, hsa-miR-6736-3p, hsa-miR-6744-3p, hsa-miR-6753-5p, hsa-miR-6754-5p, hsa-miR-6760-5p, hsa-miR-6770-5p, hsa-miR-6778-3p, hsa-miR-6780b-5p, hsa-miR-6787-3p, hsa-miR-6791-3p, hsa-miR-6804-3p, hsa-miR-6808-3p, hsa-miR-6813-3p, hsa-miR-6816-3p, hsa-miR-6820-3p, hsa-miR-6829-3p, hsa-miR-6830-5p, hsa-miR-6838-5p, hsa-miR-6840-3p, hsa-miR-6841-5p, hsa-miR-6849-3p,
hsa-miR-6855-3p, hsa-miR-6857-3p, hsa-miR-6860, hsa-miR-6864-3p, hsa-miR-6869-5p, hsa-miR-6878-3p, hsa-miR-6888-3p, hsa-miR-6890-3p, hsa-miR-6890-5p, hsa-miR-6894-5p, hsa-miR-7-5p, hsa-miR-711, hsa-miR-7113-5p, hsa-miR-7151-3p, hsa-miR-758-3p, hsa-miR-7704, hsa-miR-802, hsa-miR-8052, hsa-miR-8055, hsa-miR-8060, hsa-miR-8068, hsa-miR-8070, hsa-miR-8075, hsa-miR-8082, hsa-miR-873-3p,
hsa-miR-873-5p, hsa-miR-876-5p, hsa-miR-890, hsa-miR-92a-3p, hsa-miR-93-5p, hsa-miR-939-3p, hsa-miR-943

microRNA set: cellular aldehyde metabolic process (GO:0006081)
